# PMC9882319-media-15.csv--foreskin Up Genes 64

Organism: Homo sapiens
Source: Enrichr library Rummagene signatures
Set type: gene sets mined from supplementary tables of open-access papers
Resource: https://rummagene.com/

Labelled up (59):
- KCNS1 (potassium voltage-gated channel modifier subfamily S member 1)
- ABTB2 (ankyrin repeat and BTB domain containing 2)
- SPTSSA (serine palmitoyltransferase small subunit A)
- MOCS1 (molybdenum cofactor synthesis 1)
- IGSF9B (immunoglobulin superfamily member 9B)
- HOXC4 (homeobox C4)
- DSC3 (desmocollin 3)
- CNTN1 (contactin 1)
- SMIM22 (small integral membrane protein 22)
- CALML5 (calmodulin like 5)
- KRT10 (keratin 10)
- KRTDAP (keratinocyte differentiation associated protein)
- IRX3 (iroquois homeobox 3)
- SMPDL3A (sphingomyelin phosphodiesterase acid like 3A)
- HOXC10 (homeobox C10)
- CERS3 (ceramide synthase 3)
- SACK1C (scaffolding CK1 anchoring protein C)
- PLCXD1 (phosphatidylinositol specific phospholipase C X domain containing 1)
- DEGS1 (delta 4-desaturase, sphingolipid 1)
- PLAAT3 (phospholipase A and acyltransferase 3)
- DAPL1 (death associated protein like 1)
- BCL11B (BCL11 transcription factor B)
- PEX3 (peroxisomal biogenesis factor 3)
- CA2 (carbonic anhydrase 2)
- NEDD4 (NEDD4 E3 ubiquitin protein ligase)
- PIK3C2G (phosphatidylinositol-4-phosphate 3-kinase catalytic subunit type 2 gamma)
- NPFFR1 (neuropeptide FF receptor 1)
- CEBPA (CCAAT enhancer binding protein alpha)
- ERP27 (endoplasmic reticulum protein 27)
- MCOLN3 (mucolipin TRP cation channel 3)
- SP6 (Sp6 transcription factor)
- GPR15LG (G protein-coupled receptor 15 ligand)
- GGCT (gamma-glutamylcyclotransferase)
- TBC1D4 (TBC1 domain family member 4)
- CACHD1 (cache domain containing 1)
- CAVIN2 (caveolae associated protein 2)
- SERPINB12 (serpin family B member 12)
- TIAM1 (TIAM Rac1 associated GEF 1)
- CYP4F3 (cytochrome P450 family 4 subfamily F member 3)
- KCNG1 (potassium voltage-gated channel modifier subfamily G member 1)
- RUNDC3A (RUN domain containing 3A)
- FADS6 (fatty acid desaturase 6)
- SLC39A2 (solute carrier family 39 member 2)
- TACC3 (transforming acidic coiled-coil containing protein 3)
- PLA2G4A (phospholipase A2 group IVA)
- FRMD8P1 (FERM domain containing 8 pseudogene 1)
- AQP3 (aquaporin 3 (Gill blood group))
- PHACTR3 (phosphatase and actin regulator 3)
- HOXC6 (homeobox C6)
- FAM120B (family with sequence similarity 120 member B)
- SERPINB3 (serpin family B member 3)
- HOXC12 (homeobox C12)
- DSC1 (desmocollin 1)
- SERPINB4 (serpin family B member 4)
- HR (HR lysine demethylase and nuclear receptor corepressor)
- LIPK (lipase family member K)
- FRMD8 (FERM domain containing 8)
- IFFO2 (intermediate filament family orphan 2)
- HOXA7 (homeobox A7)

Study: PMC9882319
